Organism: Homo sapiens
Source: Harmonizome dataset HMDB Metabolites of Enzymes
Set type: metabolite
Association: protein-metabolite associations by manual literature curation
Measurement: association by literature curation

Genes (19):
GSTA5, GSTA2, GSTT2B, GSTK1, GSTA1, GSTM2, GSTM4, GSTP1, GSTM3, MGST3, GSTO2, GSTT1, MGST1, GSTA4, GSTO1, GSTM1, GSTM5, MGST2, GSTA3

Set: S-(Formylmethyl)glutathione
A peptide that has formula C12H19N3O7S. (Chemical Entities of Biological Interest Ontology, CHEBI_34962)
Link: http://www.hmdb.ca/metabolites/HMDB60507
